GO term: cellular response to alkaline pH
Species: Saccharomyces cerevisiae S288C
Database: Gene Ontology annotations
Description: Any process that results in a change in state or activity of a cell (in terms of movement, secretion, enzyme production, gene expression, etc.) as a result of a pH stimulus with pH > 7. pH is a measure of the acidity or basicity of an aqueous solution.
Identifier: GO:0071469
Synonyms: cellular response to basic pH
Parent terms: is a response to alkaline pH; is a cellular response to pH
Aspect: biological process
Evidence codes: IEA electronic annotation; IGI genetic interaction; IMP mutant phenotype

Genes annotated directly (8):
- CRZ1 (DNA-binding transcription factor CRZ1): involved in, IMP PMID:11523797; IMP PMID:15299026
- FRT1 (Frt1p): involved in, IMP PMID:15189990
- FRT2 (Frt2p): involved in, IMP PMID:15189990
- MSN2 (stress-responsive transcriptional activator MSN2): involved in, IGI with MSN4 PMID:21749328
- MSN4 (stress-responsive transcriptional activator MSN4): involved in, IGI with MSN2 PMID:21749328
- RIM101 (alkaline-responsive transcriptional regulator RIM101): involved in, IMP PMID:11050096; IEA
- RIM21 (Rim21p): involved in, IMP PMID:23019326
- VPH1 (H(+)-transporting V0 sector ATPase subunit a): involved in, IGI with STV1 PMID:18632794
